Gene list: endoplasmic reticulum unfolded protein response (GO:0030968)
Species: Drosophila melanogaster
Database: FlyEnrichr library GO Biological Process GeneRIF
Set type: genes linked to the term through PubMed papers that mention both

Genes (9):
Marf, park, Xbp1, 192347, Ire1, Manf, ATP6AP2, Pink1, CrebA
